Organism: Danio rerio
Source: Alliance of Genome Resources disease annotations
Evidence codes: IEA electronic annotation

Associated genes (2):
- idh1 (isocitrate dehydrogenase (NADP(+)) 1): implicated via orthology, IEA based on Idh (Dme)
- idh2 (isocitrate dehydrogenase (NADP(+)) 2): implicated via orthology, IEA based on IDH2 (Hsa)

Further genes annotated to more specific terms (1):
- d2hgdh (D-2-hydroxyglutarate dehydrogenase)

Disease: D-2-hydroxyglutaric aciduria
An 2-hydroxyglutaric aciduria that involves developmental delay, seizures, weak muscle tone (hypotonia), and abnormalities in the largest part of the brain (the cerebrum), which controls many important functions such as muscle movement, speech, vision, thinking, emotion, and memory.
Identifier: DOID:0050575
Synonyms: D-2-alpha hydroxyglutaric aciduria; D2HGA
Parent terms: is a 2-hydroxyglutaric aciduria
Child terms with annotated genes: D-2-hydroxyglutaric aciduria 1 (1); D-2-hydroxyglutaric aciduria 2 (1)
